Organism: Homo sapiens
Source: miEAA, miRTarBase mature

microRNAs (1):
- hsa-miR-183-5p

microRNA set: CYB5D2
